Organism: Homo sapiens
Source: DSigDB
Evidence: PubChem bioassay activity

Targets (1):
- CYP1A2 (cytochrome P450 family 1 subfamily A member 2)

Compound: proguanil
